Relations of Homo sapiens MTOR in curated interaction databases, through Pathway Commons

MTOR interacts with ABL1 (BioGRID) [PMID 10753870]; ACP3 (BioGRID) [PMID 28675297]; AKAP12 (BioGRID) [PMID 35831314]; AKT1 (IntAct/DIP/BioGRID/HPRD) [PMID 10910062, 11438723, 14970221, 15718470, 17660512, 18505677 and 16 more]; AKT1S1 (IntAct/BioGRID/HPRD) [PMID 17277771, 17386266, 18030348, 18570873, 19114562, 19446321 and 2 more]; AMBRA1 (BioGRID) [PMID 23524951]; APLNR (BioGRID) [PMID 33961781]; ARF1 (BioGRID) [PMID 35973513]; ARSL (BioGRID) [PMID 33961781]; ASPM (IntAct/BioGRID) [PMID 26496610]; ATG13 (DIP) [PMID 23524951]; BAG6 (IntAct/BioGRID) [PMID 26496610]; BCAR1 (BioGRID) [PMID 33001583]; BCL2L1 (IntAct/DIP/BioGRID) [PMID 20080789, 26593251]; BECN1 (BioGRID) [PMID 25533187]; BIRC3 (BioGRID) [PMID 30948266]; BRAT1 (BioGRID) [PMID 25657994]; BRCA1 (BioGRID) [PMID 22990118]; BSG (IntAct/BioGRID) [PMID 26186194, 28514442, 33961781]; C3orf18 (BioGRID) [PMID 33961781]; C7orf25 (IntAct/BioGRID) [PMID 21900206]; CA14 (IntAct/BioGRID) [PMID 26186194, 28514442]; CACNG4 (BioGRID) [PMID 33961781]; CALCRL (HPRD) [PMID 11733037]; CCDC167 (BioGRID) [PMID 33961781].
MTOR interacts with CCNF (BioGRID) [PMID 36114006]; CD244 (IntAct/BioGRID) [PMID 26186194, 28514442, 33961781]; CD274 (IntAct/BioGRID) [PMID 26186194, 28514442, 32941674, 33961781]; CD40 (BioGRID) [PMID 33961781]; CD74 (IntAct/BioGRID) [PMID 30833792]; CD80 (BioGRID) [PMID 33961781]; CD83 (IntAct/BioGRID) [PMID 28514442, 33961781]; CDC37 (IntAct/BioGRID) [PMID 21900206]; CFP (BioGRID) [PMID 11733037]; CFTR (IntAct/BioGRID) [PMID 26618866, 36012204]; CHUK (BioGRID) [PMID 18490760, 18519641]; CLEC16A (BioGRID) [PMID 36538041]; CLIP1 (BioGRID/HPRD) [PMID 12231510]; CLN6 (IntAct) [PMID 30177828]; CMKLR1 (BioGRID) [PMID 33961781]; COMTD1 (BioGRID) [PMID 33961781]; CUL4A (BioGRID) [PMID 32235678]; CXCR4 (BioGRID) [PMID 33961781]; CYB5B (BioGRID) [PMID 33961781]; DCP2 (BioGRID) [PMID 26098573]; DDB1 (BioGRID) [PMID 23297343, 34171383]; DEPTOR (IntAct/BioGRID) [PMID 19446321, 22017875, 22017877, 33995662, 35216969]; DHRS2 (HPRD) [PMID 11914378]; DIAPH1 (BioGRID) [PMID 26344197]; DICER1 (BioGRID) [PMID 35831314].
MTOR interacts with DPEP1 (IntAct/BioGRID) [PMID 28514442]; EBP (HPRD) [PMID 15268862, 15718470]; EDEM1 (BioGRID) [PMID 32423001]; EFNA5 (BioGRID) [PMID 33961781]; EGFR (BioGRID) [PMID 23956138]; EIF3B (IntAct/BioGRID/HPRD) [PMID 16286006, 18423201, 21045808]; EIF3C (BioGRID) [PMID 16286006]; EIF3F (BioGRID/HPRD) [PMID 16541103, 32131492]; EIF4E (IntAct/BioGRID) [PMID 18423201]; EIF4EBP1 (IntAct/BioGRID/HPRD) [PMID 9465032, 10971657, 11438723, 12150925, 12150926, 12604610 and 24 more]; EIF4EBP2 (BioGRID) [PMID 16798736]; EP300 (BioGRID) [PMID 29033323]; ESR1 (BioGRID) [PMID 26522726]; FAM174A (BioGRID) [PMID 33961781]; FAM234A (BioGRID) [PMID 33961781]; FBXO8 (BioGRID) [PMID 27916606]; FBXO9 (IntAct/DIP) [PMID 23263282]; FBXW7 (BioGRID) [PMID 18787170, 29346117, 31285543, 33086033, 33291075, 33676386 and 1 more]; FKBP1A (BIND/IntAct/DIP/BioGRID/HPRD) [PMID 7539137, 7822316, 8662507, 10089303, 15268862, 15284440 and 12 more]; FKBP3 (BioGRID) [PMID 35211260]; FKBP8 (BioGRID) [PMID 17991864, 24205284]; FOXP1 (BioGRID) [PMID 35271311]; FPR1 (BioGRID) [PMID 33961781]; GADD45A (BioGRID) [PMID 23329839]; GANAB (BioGRID) [PMID 35831314].
MTOR interacts with GDI2P1 (BioGRID) [PMID 11287630]; GNB1 (BioGRID) [PMID 24462769]; GNB1L (HPRD) [PMID 15268862]; GNB2 (BioGRID) [PMID 24462769]; GNB3 (BioGRID) [PMID 24462769]; GNB5 (BioGRID) [PMID 24462769]; GNG2 (BioGRID) [PMID 24462769]; GPHN (BioGRID/HPRD) [PMID 10325225]; GPR17 (BioGRID) [PMID 33961781]; GPR182 (BioGRID) [PMID 33961781]; GPR45 (BioGRID) [PMID 33961781]; GPR55 (BioGRID) [PMID 33961781]; GRB7 (BioGRID) [PMID 34718347]; GSK3B (IntAct/BioGRID) [PMID 21900206]; GTF3C1 (BioGRID) [PMID 20543138]; GTF3C2 (IntAct/DIP) [PMID 20543138]; GTF3C5 (IntAct/DIP) [PMID 20543138]; GYPA (BioGRID) [PMID 33961781]; H2AP (BioGRID) [PMID 33961781]; HCST (BioGRID) [PMID 33961781]; HIF1A (BioGRID) [PMID 27320910]; HNRNPD (IntAct/BioGRID) [PMID 26496610]; HRAS (BioGRID) [PMID 30639242]; HSP90AA1 (BioGRID) [PMID 34171383]; HSP90AB1 (BioGRID) [PMID 34171383].
MTOR interacts with HSPA4 (BioGRID) [PMID 18505677]; HSPA8 (BioGRID) [PMID 32687490]; HTR6 (BioGRID) [PMID 23027611]; HTT (DIP/BioGRID) [PMID 25351248, 25686248]; IGHM (BioGRID) [PMID 33961781]; IKBKB (BioGRID) [PMID 18490760, 18519641]; IKBKG (BioGRID) [PMID 18519641]; ILK (BioGRID) [PMID 18339839]; ILVBL (BioGRID) [PMID 33961781]; IRS1 (BioGRID/HPRD) [PMID 11287630, 16354680, 30240640]; IRS2 (BioGRID) [PMID 27742835]; ISLR (BioGRID) [PMID 33961781]; KCNJ15 (BioGRID) [PMID 12796477]; KLC2 (BioGRID) [PMID 35271311]; KLC4 (BioGRID) [PMID 35271311]; KRAS (BioGRID) [PMID 30639242, 34079125]; LAMP1 (BioGRID) [PMID 28199306]; LAMP2 (BioGRID) [PMID 28199315, 29940807]; LAMTOR1 (IntAct) [PMID 22980980]; LAMTOR2 (IntAct/BioGRID) [PMID 20381137, 22980980]; LAMTOR4 (IntAct) [PMID 22980980]; LAMTOR5 (IntAct) [PMID 22980980]; LANCL2 (BioGRID) [PMID 25273559]; LARP1 (BioGRID) [PMID 25940091, 35831314]; LARS1 (IntAct/BioGRID) [PMID 22424946].
MTOR interacts with LEFTY1 (IntAct/BioGRID) [PMID 28514442, 33961781]; LLGL2 (IntAct/BioGRID) [PMID 26496610]; LMBR1L (BioGRID) [PMID 31073040]; LNPK (BioGRID) [PMID 32433973]; LRPAP1 (BioGRID) [PMID 16798736]; LRRC25 (BioGRID) [PMID 33961781]; LRRC31 (BioGRID) [PMID 33005030]; LRRK2 (IntAct) [PMID 31046837]; LYPD3 (IntAct/BioGRID) [PMID 26186194, 28514442, 33961781]; MAF1 (IntAct/DIP/BioGRID) [PMID 20543138]; MAP3K3 (BioGRID) [PMID 26279575]; MAPK8 (DIP/BioGRID) [PMID 22493283, 27043084]; MAPKAP1 (IntAct/BioGRID) [PMID 16962653, 17043309, 17277771, 17461779, 18030348, 18505677 and 15 more]; MAX (BIND) [PMID 12808131]; MCAM (BioGRID) [PMID 31665642]; MDM4 (BioGRID) [PMID 28270148]; METAP2 (BioGRID) [PMID 19446321]; MFSD4A (BioGRID) [PMID 33961781]; MICA (BioGRID) [PMID 33961781]; MKRN2 (BioGRID) [PMID 32460013]; MLST8 (IntAct/DIP/BioGRID/HPRD) [PMID 12408816, 12718876, 12719976, 15066126, 15459249, 16183647 and 22 more]; MLXIP (BioGRID) [PMID 25332233]; MLXIPL (BioGRID) [PMID 25332233]; MOV10 (BioGRID) [PMID 22658674]; MTA2 (BioGRID) [PMID 22863883].
MTOR interacts with MTMR3 (IntAct/BioGRID) [PMID 26787466]; MYC (BIND) [PMID 12808131]; NAF1 (IntAct/BioGRID) [PMID 26496610]; NBN (BioGRID) [PMID 23762398]; NCBP1 (IntAct/BioGRID) [PMID 18423201]; NFKBIA (BioGRID) [PMID 18519641]; NPTN (BioGRID) [PMID 33961781]; NPY2R (IntAct/BioGRID) [PMID 28514442, 33961781]; NRAS (IntAct/BioGRID) [PMID 30639242, 34591642]; NT5E (IntAct/BioGRID) [PMID 26186194, 28514442, 33961781]; NTRK3 (IntAct/BioGRID) [PMID 28514442, 33961781]; NUMB (BioGRID) [PMID 35017646]; NXF1 (BioGRID) [PMID 22658674]; OPALIN (BioGRID) [PMID 33961781]; P2RY6 (IntAct/BioGRID) [PMID 30833792]; P2RY8 (BioGRID) [PMID 33961781]; PA2G4 (BioGRID) [PMID 15896331]; PACC1 (IntAct/BioGRID) [PMID 28514442, 33961781]; PARP1 (BioGRID) [PMID 35013556]; PAX5 (BioGRID) [PMID 35271311]; PCNA (BioGRID) [PMID 22362778]; PDIA3 (BioGRID) [PMID 21321085]; PDK1 (BioGRID) [PMID 24516643]; PDPK1 (IntAct/HPRD) [PMID 11438723]; PGRMC1 (BioGRID) [PMID 31067491].
MTOR interacts with PIH1D1 (IntAct/BioGRID) [PMID 24036451]; PIK3C3 (BioGRID) [PMID 25533187]; PIK3R4 (BioGRID) [PMID 25533187]; PJA2 (BioGRID) [PMID 35918402]; PLD2 (BioGRID/HPRD) [PMID 16837165]; PLEKHA4 (BioGRID) [PMID 31091453]; PLEKHM1 (IntAct/BioGRID) [PMID 33452816]; PLK1 (BioGRID) [PMID 34718347]; PML (BioGRID) [PMID 16915281]; PPP2R2A (BioGRID) [PMID 10200280]; PPP4R3A (BioGRID) [PMID 35831314]; PREX1 (IntAct/BioGRID) [PMID 17565979]; PREX2 (IntAct/BioGRID) [PMID 17565979]; PRKAA1 (BioGRID/HPRD) [PMID 14970221]; PRKAR1A (BioGRID) [PMID 16963469]; PRKCA (BioGRID) [PMID 21045808]; PRKCD (BioGRID) [PMID 10698949]; PRKDC (IntAct) [PMID 24365180]; PRKN (BioGRID) [PMID 25007995, 35105670, 35191952]; PRR5 (IntAct/BioGRID) [PMID 17461779, 18505677]; PRR5L (IntAct/BioGRID) [PMID 17461779, 18030348]; PSMC5 (BioGRID) [PMID 34171383]; PSMC6 (BioGRID) [PMID 34171383]; PSMD14 (BioGRID) [PMID 34171383]; RAB1A (IntAct/BioGRID) [PMID 25446900].
MTOR interacts with RAC1 (BioGRID) [PMID 31871319]; RAC2 (BioGRID) [PMID 31871319]; RACK1 (IntAct) [PMID 21376236]; RAP1A (BioGRID) [PMID 15854902]; RAP2A (BioGRID) [PMID 25446900]; RHEB (BIND/IntAct/DIP/BioGRID/HPRD) [PMID 15772076, 15854902, 15878852, 16098514, 16915281, 18550814 and 2 more]; RHEBL1 (IntAct/BioGRID/HPRD) [PMID 16098514]; RHOD (BioGRID) [PMID 31871319]; RHOF (BioGRID) [PMID 31871319]; RHOG (BioGRID) [PMID 31871319]; RHOH (BioGRID) [PMID 31871319]; RHOJ (BioGRID) [PMID 31871319]; RHOQ (BioGRID) [PMID 31871319]; RHOV (BioGRID) [PMID 31871319]; RICTOR (BIND/IntAct/DIP/BioGRID) [PMID 15268862, 15467718, 15718470, 16183647, 16603397, 16919458 and 52 more]; RNF126 (BioGRID) [PMID 32131492]; RP2 (IntAct/BioGRID) [PMID 26186194, 28514442, 33961781]; RPL17 (IntAct) [PMID 21376236]; RPL23 (IntAct/BioGRID) [PMID 21045808]; RPL23A (IntAct/BioGRID) [PMID 21045808]; RPL26 (IntAct/BioGRID) [PMID 21045808, 21376236]; RPL5 (BioGRID) [PMID 21045808]; RPL7 (IntAct) [PMID 21376236]; RPS16 (IntAct) [PMID 21376236]; RPS6 (BioGRID) [PMID 21045808, 35904415].
MTOR interacts with RPS6KA1 (HPRD) [PMID 15905173]; RPS6KB1 (BioGRID) [PMID 10567431, 10971657, 11914378, 12150925, 12150926, 12604610 and 17 more]; RPS6KB2 (BioGRID) [PMID 9465032]; RPS9 (IntAct) [PMID 17461779]; RPTOR (BIND/IntAct/DIP/BioGRID/HPRD) [PMID 12150925, 12150926, 12408816, 12604610, 12665511, 12718876 and 80 more]; RRAGB (BioGRID) [PMID 24337580]; RRAGC (IntAct/BioGRID) [PMID 21981924, 24337580, 25446900, 28716898]; RRAGD (BioGRID) [PMID 18497260, 28716898]; RUBCN (BioGRID) [PMID 25533187]; RUVBL1 (IntAct/BioGRID) [PMID 20371770, 22544753]; RUVBL2 (BioGRID) [PMID 22544753]; SCN2B (IntAct/BioGRID) [PMID 26186194, 28514442, 33961781]; SCN3B (IntAct/BioGRID) [PMID 28514442, 33961781]; SEMA4C (BioGRID) [PMID 33961781]; SEPTIN2 (IntAct/BioGRID) [PMID 21900206]; SFN (IntAct/BioGRID) [PMID 36931259]; SGK1 (IntAct/BioGRID) [PMID 18570873, 27451907]; SGTB (IntAct/BioGRID) [PMID 26496610]; SHMT2 (BioGRID) [PMID 22658674]; SHOC2 (BioGRID) [PMID 30865892]; SIRT1 (IntAct/BioGRID) [PMID 21471201, 26453307]; SIRT7 (BioGRID) [PMID 22586326]; SKP2 (BioGRID) [PMID 28446188]; SLC31A1 (BioGRID) [PMID 33961781]; SLC38A7 (BioGRID) [PMID 35561222].
MTOR interacts with SMAD4 (BioGRID) [PMID 31932471]; SMDT1 (IntAct/BioGRID) [PMID 27173435]; SOCS2 (BioGRID) [PMID 34819832]; SOSTDC1 (BioGRID) [PMID 32801337]; SPN (BioGRID) [PMID 33961781]; SQSTM1 (BioGRID) [PMID 21981924, 26279575, 34037656, 34819832]; STAT1 (IntAct/BioGRID) [PMID 12807916, 19553685, 25241761]; STAT3 (BioGRID/HPRD) [PMID 10660304, 15522880, 23329839, 24931163]; STAU1 (BioGRID) [PMID 30948266]; STIP1 (BioGRID) [PMID 33239621]; STK38 (IntAct/BioGRID) [PMID 19875983]; SUMO1 (BioGRID) [PMID 20537536]; SUZ12 (BioGRID) [PMID 24457600]; SYNCRIP (IntAct/BioGRID) [PMID 26496610]; TACSTD2 (BioGRID) [PMID 33961781]; TAF1 (BIND) [PMID 12808131]; TBK1 (BioGRID) [PMID 28716898]; TELO2 (IntAct/DIP/BioGRID) [PMID 18160036, 20801936, 23263282, 34171383]; TERF1 (BioGRID) [PMID 18160036]; TERT (BioGRID/HPRD) [PMID 15843522]; THADA (IntAct/BioGRID) [PMID 27173435]; TIPARP (BioGRID) [PMID 35439318]; TM9SF4 (IntAct) [PMID 29125601]; TMEM268 (BioGRID) [PMID 18570873, 20338997]; TNFAIP3 (BioGRID) [PMID 26043155, 29940800, 36411371].
MTOR interacts with TNFSF13B (IntAct/BioGRID) [PMID 30833792]; TNFSF8 (BioGRID) [PMID 33961781]; TOP3B (BioGRID) [PMID 35748872]; TP53 (IntAct/BioGRID) [PMID 19619545]; TPCN1 (IntAct) [PMID 23394946]; TPCN2 (IntAct) [PMID 23394946]; TRAF2 (IntAct/BioGRID) [PMID 14743216, 25241761]; TRAF6 (BioGRID) [PMID 23911927]; TRIM25 (BioGRID) [PMID 29117863]; TRIM28 (BioGRID) [PMID 29955894]; TRIM37 (BioGRID) [PMID 29940807]; TRIM67 (BioGRID) [PMID 36215168]; TRMT61A (BioGRID) [PMID 26344197]; TTI1 (IntAct/DIP/BioGRID) [PMID 20427287, 20810650, 22544753, 23263282, 34171383]; TUBA1B (BioGRID) [PMID 34171383]; TUBB (BioGRID) [PMID 34171383]; TUBB4A (BioGRID) [PMID 34171383]; UBAP2L (BioGRID) [PMID 34171383]; UBC (BioGRID) [PMID 34171383]; UBE2M (BioGRID) [PMID 35973513]; UBQLN1 (BioGRID/HPRD) [PMID 11853878]; UBR5 (BioGRID) [PMID 32867711]; ULK1 (IntAct/DIP/BioGRID) [PMID 21460630, 23524951, 25686248, 29321306, 35904415]; UNC93B1 (IntAct/BioGRID) [PMID 30833792]; USP11 (BioGRID) [PMID 34600886].
MTOR interacts with USP9X (BioGRID) [PMID 22544753]; UVRAG (BioGRID) [PMID 25533187]; VCP (BioGRID) [PMID 23383273]; VDAC1 (DIP) [PMID 20080789]; VHL (BioGRID) [PMID 34290272]; VIPR2 (IntAct/BioGRID) [PMID 28514442, 33961781]; VIRMA (BioGRID) [PMID 29507755]; VMP1 (BioGRID) [PMID 35271311]; VPS16 (IntAct/BioGRID) [PMID 26496610]; VSIG2 (IntAct/BioGRID) [PMID 26186194, 28514442, 33961781]; VSIG4 (BioGRID) [PMID 33961781]; WDR5 (BioGRID) [PMID 33472061]; WIPI2 (BioGRID) [PMID 30340022]; WWOX (BioGRID) [PMID 24008736]; XPO1 (BioGRID) [PMID 26673895]; XPO4 (IntAct/BioGRID) [PMID 27173435]; XPO6 (IntAct/BioGRID) [PMID 27173435]; YEATS4 (IntAct/BioGRID) [PMID 26496610]; YWHAB (IntAct/BioGRID) [PMID 35271311, 36931259]; YWHAE (IntAct/BioGRID) [PMID 35271311, 36931259]; YWHAG (IntAct/BioGRID) [PMID 35271311, 36931259]; YWHAH (IntAct/BioGRID) [PMID 35271311, 36931259]; YWHAQ (BIND/IntAct/BioGRID/HPRD) [PMID 10664457, 15161933, 35271311, 36931259]; YWHAZ (IntAct/BioGRID) [PMID 15161933, 17277771, 35271311, 36931259]; ZDHHC18 (BioGRID) [PMID 30658672].
MTOR interacts with ZDHHC23 (BioGRID) [PMID 30658672]; ZNRF2 (BioGRID) [PMID 27244671]; ZRANB1 (BioGRID) [PMID 35944360]; ZSCAN26 (IntAct/BioGRID) [PMID 26496610]; ZUP1 (BioGRID) [PMID 29576527].
MTOR is in a complex with MAPKAP1 (IntAct/CORUM) [PMID 14681455, 15268862, 17043309, 17461779, 19143635, 22500797 and 2 more]; MLST8 (IntAct/CORUM) [PMID 12718876, 14681455, 15268862, 15467718, 15718470, 17041623 and 15 more]; PRR5 (IntAct) [PMID 14681455, 15268862, 17461779, 22500797, 29424687, 29567957]; RICTOR (IntAct/CORUM) [PMID 14681455, 15268862, 15467718, 15718470, 17043309, 17461779 and 4 more]; RPTOR (IntAct/CORUM) [PMID 12150925, 12150926, 12718876, 14681455, 15268862, 15467718 and 14 more].